Set: ELF1 (part 2 of 4)
Species: Homo sapiens
Database: Harmonizome dataset ENCODE Transcription Factor Targets
Description: E74-like factor 1 (ets domain transcription factor). This gene encodes an E26 transformation-specific related transcription factor. The encoded protein is primarily expressed in lymphoid cells and acts as both an enhancer and a repressor to regulate transcription of various genes. Alternative splicing results in multiple transcript variants. [provided by RefSeq, Feb 2009] (NCBI Entrez Gene Database, 1997)
Link: http://www.ncbi.nlm.nih.gov/gene/1997
Set type: transcription factor
Association: target gene-transcription factor associations by binding of transcription factor near transcription start site of gene
Measurement: transcription factor DNA-binding by ChIP-seq

Genes, continued:
CYP20A1, CYP24A1, CYP26A1, CYP26C1, CYP27A1, CYP27B1, CYP2D6, CYP2E1, CYP2R1, CYP2S1, CYP2U1, CYP39A1, CYP3A5, CYP46A1, CYP4F11, CYP4F12, CYP4V2, CYP51A1, CYP7B1, CYREN, CYRIA, CYRIB, CYS1, CYSRT1, CYSTM1,
CYTH1, CYTH2, CYTH3, CYTH4, CZIB, D2HGDH, DAAM1, DAB2, DACT1, DACT2, DACT3, DAD1, DAG1, DAGLA, DAGLB, DALRD3, DANCR, DAO, DAP, DAP3, DAPK1, DAPK2, DAPK3, DAPP1, DARS1,
DARS2, DAZAP1, DAZAP2, DBF4, DBF4B, DBI, DBIL5P, DBN1, DBNDD1, DBNDD2, DBNL, DBP, DBR1, DBT, DCAF10, DCAF11, DCAF12, DCAF13, DCAF15, DCAF16, DCAF17, DCAF4, DCAF4L2, DCAF5, DCAF6,
DCAF7, DCAF8, DCAKD, DCANP1, DCBLD1, DCBLD2, DCDC1, DCHS2, DCK, DCLK2, DCLRE1A, DCLRE1B, DCLRE1C, DCP1A, DCP1B, DCP2, DCPH1, DCPS, DCTD, DCTN1, DCTN2, DCTN3, DCTN4, DCTN5, DCTN6,
DCTPP1, DCUN1D1, DCUN1D2, DCUN1D3, DCUN1D4, DCUN1D5, DCXR, DDA1, DDAH1, DDAH2, DDB1, DDB2, DDHD1, DDHD2, DDI2, DDIAS, DDIT3, DDIT4, DDIT4L, DDN, DDOST, DDRGK1, DDX1, DDX10, DDX11,
DDX11L2, DDX12P, DDX17, DDX18, DDX19A, DDX19B, DDX20, DDX21, DDX23, DDX24, DDX25, DDX27, DDX28, DDX31, DDX39A, DDX39B, DDX3X, DDX3Y, DDX41, DDX42, DDX46, DDX47, DDX49, DDX5, DDX50,
DDX51, DDX52, DDX53, DDX54, DDX55, DDX56, DDX59, DDX6, DDX60, DDX60L, DEAF1, DECR1, DECR2, DEDD, DEDD2, DEF6, DEF8, DEFA10P, DEFB123, DEGS1, DEK, DELE1, DEMA1, DENND10, DENND10P1,
DENND11, DENND1A, DENND1B, DENND1C, DENND2C, DENND2D, DENND3, DENND4A, DENND4B, DENND5A, DENND5B, DENND6A, DENND6B, DENR, DEPDC1, DEPDC1B, DEPDC4, DEPDC5, DEPDC7, DEPP1, DEPTOR, DERA, DERL1, DERL2, DERL3,
DES, DESI1, DESI2, DET1, DEXI, DFFA, DFFB, DGAT1, DGAT2, DGCR2, DGCR5, DGCR6, DGCR6L, DGCR8, DGKA, DGKD, DGKE, DGKG, DGKH, DGKI, DGKQ, DGKZ, DGLUCY, DGUOK, DHCR24,
DHCR7, DHDDS, DHDH, DHFR, DHFR2, DHODH, DHPS, DHRS1, DHRS11, DHRS12, DHRS13, DHRS2, DHRS3, DHRS4, DHRS4-AS1, DHRS4L1, DHRS7, DHRS7B, DHRSX, DHTKD1, DHX15, DHX29, DHX30, DHX33, DHX34,
DHX35, DHX36, DHX37, DHX38, DHX40, DHX57, DHX58, DHX8, DHX9, DIABLO, DIAPH1, DIAPH2, DIAPH3, DICER1, DICER1-AS1, DIDO1, DIMT1, DIP2A, DIP2B, DIP2C-AS1, DIPK1A, DIPK2A, DIRAS1, DIS3, DIS3L,
DIS3L2, DISC1, DISP1, DISP2, DISP3, DKC1, DKFZP434A062, DKFZP434J0226, DKK1, DKK2, DKKL1, DLAT, DLD, DLEC1, DLEU1, DLEU2, DLG1, DLG2, DLG4, DLG5, DLGAP5, DLK2, DLL1, DLL3, DLL4,
DLST, DLX1, DLX2, DLX3, DLX4, DLX6, DMAC2, DMAC2L, DMAP1, DMBX1, DMC1, DMPK, DMRT2, DMRTA1, DMRTA2, DMRTB1, DMTF1, DMTN, DMWD, DMXL1, DMXL2, DNA2, DNAAF1, DNAAF11, DNAAF19,
DNAAF2, DNAAF3, DNAAF4-CCPG1, DNAAF5, DNAAF6, DNAAF8, DNAAF9, DNAH1, DNAH10, DNAH14, DNAH3, DNAH6, DNAH7, DNAI1, DNAI2, DNAI7, DNAJA1, DNAJA2, DNAJA3, DNAJA4, DNAJB1, DNAJB11, DNAJB12, DNAJB13, DNAJB14,
DNAJB2, DNAJB4, DNAJB5, DNAJB6, DNAJB9, DNAJC1, DNAJC10, DNAJC11, DNAJC13, DNAJC14, DNAJC15, DNAJC16, DNAJC17, DNAJC18, DNAJC19, DNAJC2, DNAJC21, DNAJC22, DNAJC24, DNAJC25, DNAJC25-GNG10, DNAJC27, DNAJC27-AS1, DNAJC28, DNAJC3,
DNAJC30, DNAJC4, DNAJC5, DNAJC5G, DNAJC6, DNAJC7, DNAJC8, DNAJC9, DNAJC9-AS1, DNAL1, DNAL4, DNASE1, DNASE1L1, DNASE1L2, DNASE1L3, DNASE2, DNER, DNLZ, DNM1, DNM1L, DNM2, DNM3, DNM3OS, DNMBP, DNMT1,
DNMT3A, DNMT3B, DNMT3L, DNPEP, DNPH1, DNTTIP1, DNTTIP2, DOC2A, DOC2GP, DOCK1, DOCK10, DOCK11, DOCK2, DOCK4, DOCK5, DOCK6, DOCK7, DOCK8, DOCK8-AS1, DOCK9, DOHH, DOK1, DOK2, DOK3, DOK4,
DOK6, DOK7, DOLK, DOLPP1, DONSON, DOP1A, DOP1B, DORIP1, DOT1L, DPAGT1, DPCD, DPF1, DPF2, DPF3, DPH1, DPH2, DPH3, DPH5, DPH6, DPH7, DPM1, DPM2, DPM3, DPP3, DPP4,
DPP7, DPP8, DPP9, DPY19L1, DPY19L2, DPY19L2P2, DPY19L2P3, DPY19L3, DPY19L4, DPY30, DPYD, DPYSL5, DQX1, DR1, DRAM1, DRAM2, DRAP1, DRAXIN, DRC10, DRC12, DRC2, DRC3, DRC4, DRC7, DRC8,
DRC9, DRG1, DRG2, DROSHA, DSC2, DSCC1, DSCR4, DSCR8, DSCR9, DSE, DSG2, DSG3, DSN1, DSP, DSTN, DSTYK, DTD1, DTD2, DTL, DTNA, DTNB, DTNBP1, DTWD1, DTWD2, DTX2,
DTX3, DTX3L, DTX4, DTYMK, DUS1L, DUS2, DUS3L, DUS4L, DUSP1, DUSP10, DUSP11, DUSP12, DUSP13B, DUSP14, DUSP15, DUSP16, DUSP18, DUSP19, DUSP2, DUSP22, DUSP23, DUSP28, DUSP3, DUSP4, DUSP5,
DUSP6, DUSP7, DUSP8, DUSP9, DUT, DVL1, DVL2, DVL3, DXO, DYDC1, DYDC2, DYM, DYNC1H1, DYNC1I1, DYNC1I2, DYNC1LI1, DYNC1LI2, DYNC2H1, DYNC2LI1, DYNLL1, DYNLL2, DYNLRB1, DYNLRB2, DYNLT1, DYRK1A,
DYRK1B, DYRK2, DYRK3, DYSF, DZANK1, DZIP1L, DZIP3, E2F1, E2F2, E2F3, E2F4, E2F5, E2F6, E2F7, E2F8, E4F1, EAF1, EAF2, EAPP, EARS2, EBAG9, EBF1, EBF2, EBI3, EBNA1BP2,
EBP, EBPL, ECD, ECE1, ECE2, ECH1, ECHDC1, ECHDC2, ECHS1, ECI1, ECI2, ECM1, ECPAS, ECSIT, EDA2R, EDARADD, EDC3, EDC4, EDEM1, EDEM2, EDEM3, EDF1, EDN1, EDN2, EDRF1,
EEA1, EED, EEF1A1, EEF1A2, EEF1AKMT1, EEF1AKMT2, EEF1AKMT3, EEF1B2, EEF1D, EEF1E1, EEF1E1-BLOC1S5, EEF1G, EEF2, EEF2K, EEF2KMT, EEFSEC, EEIG1, EEIG2, EEPD1, EFCAB11, EFCAB12, EFCAB13, EFCAB14, EFCAB6, EFCAB7,
EFCC1, EFEMP2, EFHB, EFHC1, EFHD1, EFHD2, EFL1, EFNA1, EFNA3, EFNA4, EFNA5, EFNB1, EFNB2, EFR3A, EFR3B, EFTUD2, EGFEM1P, EGFL7, EGLN1, EGLN2, EGLN3, EGR1, EGR2, EGR3, EGR4,
EHBP1L1, EHD1, EHD2, EHD3, EHD4, EHHADH, EHMT1, EI24, EID1, EID2, EID2B, EID3, EIF1, EIF1AD, EIF1AX, EIF1AY, EIF1B, EIF2A, EIF2AK1, EIF2AK2, EIF2AK3, EIF2AK4, EIF2B1, EIF2B2, EIF2B3,
EIF2B4, EIF2B5, EIF2D, EIF2S1, EIF2S2, EIF2S3, EIF3A, EIF3B, EIF3D, EIF3E, EIF3F, EIF3G, EIF3H, EIF3I, EIF3J, EIF3K, EIF3L, EIF3M, EIF4A1, EIF4A2, EIF4A3, EIF4B, EIF4E, EIF4E1B, EIF4E2,
EIF4EBP1, EIF4EBP2, EIF4EBP3, EIF4ENIF1, EIF4G1, EIF4G2, EIF4G3, EIF4H, EIF5, EIF5A, EIF5A2, EIF5B, EIF6, ELAC1, ELAC2, ELANE, ELAPOR1, ELAPOR2, ELAVL1, ELAVL2, ELAVL3, ELF1, ELF3, ELF4, ELFN2,
ELK1, ELK3, ELK4, ELL, ELL2, ELL3, ELMO1, ELMO2, ELMO3, ELMOD2, ELMOD3, ELOF1, ELOVL1, ELOVL2, ELOVL3, ELOVL5, ELOVL6, ELOVL7, ELP1, ELP2, ELP3, ELP4, ELP5, ELP6, EMB,
EMBP1, EMC1, EMC10, EMC2, EMC3, EMC4, EMC6, EMC7, EMC8, EMC9, EMD, EME1, EME2, EMG1, EMID1, EMILIN2, EML2, EML3, EML4, EML5, EML6, EMP2, EMP3, EMSY, EMX1,
EN1, ENC1, ENDOD1, ENDOG, ENDOV, ENG, ENGASE, ENHO, ENKD1, ENKUR, ENO1, ENO1-AS1, ENO2, ENO3, ENO4, ENOPH1, ENOSF1, ENOX1, ENOX2, ENPP1, ENPP4, ENPP5, ENPP7, ENSA, ENTPD2,
ENTPD3, ENTPD3-AS1, ENTPD4, ENTPD5, ENTPD6, ENTPD7, ENTPD8, ENTR1, ENTREP2, ENTREP3, ENY2, EOGT, EOLA1, EOLA2, EOMES, EP300, EP400, EP400P1, EPAS1, EPB41, EPB41L1, EPB41L2, EPB41L4A, EPB41L4A-AS1, EPB41L4B,
EPB41L5, EPB42, EPC1, EPC2, EPCAM, EPCIP-AS1, EPDR1, EPG5, EPHA10, EPHA2, EPHA3, EPHA4, EPHA6, EPHB1, EPHB2, EPHB3, EPHB4, EPHB6, EPHX1, EPHX2, EPHX3, EPM2A, EPM2AIP1, EPN1, EPN2,
EPN3, EPO, EPOP, EPOR, EPPK1, EPRS1, EPS15, EPS15L1, EPS8, EPS8L2, EPS8L3, EPSTI1, ERAL1, ERAP1, ERBB2, ERBB3, ERBIN, ERC1, ERC2, ERCC1, ERCC2, ERCC3, ERCC4, ERCC5, ERCC6,
ERCC6L, ERCC6L2, ERCC6L2-AS1, ERCC8, EREG, ERF, ERG28, ERGIC1, ERGIC2, ERGIC3, ERH, ERI1, ERI2, ERI3, ERICH1, ERICH4, ERICH5, ERICH6, ERLEC1, ERLIN1, ERLIN2, ERMAP, ERMARD, ERMP1, ERN1,
ERO1A, ERO1B, ERP29, ERP44, ERRFI1, ERV3-1, ERVFRD-1, ERVK13-1, ERVMER34-1, ESAM, ESCO1, ESCO2, ESD, ESF1, ESPL1, ESPN, ESPNL, ESPNP, ESR2, ESRP1, ESRP2, ESRRA, ESS2, ESYT1, ESYT2,
ESYT3, ETAA1, ETF1, ETFA, ETFB, ETFDH, ETFRF1, ETHE1, ETNK1, ETNK2, ETNPPL, ETS2, ETV1, ETV2, ETV3, ETV3L, ETV4, ETV5, ETV6, ETV7, EVA1B, EVA1C, EVC, EVC2, EVI5L,
EVL, EVPL, EWSR1, EXD1, EXD2, EXD3, EXO1, EXO5, EXOC1, EXOC2, EXOC3, EXOC3-AS1, EXOC3L1, EXOC3L4, EXOC4, EXOC5, EXOC6B, EXOC7, EXOC8, EXOG, EXOSC1, EXOSC10, EXOSC2, EXOSC3, EXOSC4,
EXOSC5, EXOSC6, EXOSC7, EXOSC8, EXOSC9, EXPH5, EXT1, EXT2, EXTL2, EXTL3, EYA3, EZH1, EZH2, EZR, F11, F11R, F2, F2R, F2RL1, F2RL3, F7, F8, FA2H, FAAH, FAAH2,
FAAP100, FAAP20, FAAP24, FABP1, FABP3, FABP5, FABP5P3, FABP6, FADD, FADS1, FADS2, FADS3, FAF1, FAF2, FAH, FAHD1, FAHD2A, FAIM, FAIM2, FAM110A, FAM110B, FAM110C, FAM111A, FAM111B, FAM114A1,
FAM114A2, FAM117A, FAM117B, FAM120A, FAM120AOS, FAM120B, FAM120C, FAM124B, FAM131A, FAM131C, FAM133B, FAM135A, FAM13B, FAM149B1, FAM151A, FAM151B, FAM156A, FAM157B, FAM161A, FAM161B, FAM162A, FAM163B, FAM167A, FAM167B, FAM168A,
FAM168B, FAM169A, FAM171A2, FAM171B, FAM174A, FAM174B, FAM174C, FAM177A1, FAM180B, FAM181A-AS1, FAM181B, FAM184A, FAM185A, FAM193B, FAM199X, FAM201A, FAM204A, FAM20B, FAM20C, FAM215A, FAM216A, FAM217B, FAM218A, FAM219A, FAM219B,
FAM220A, FAM221A, FAM221B, FAM222A, FAM222B, FAM227B, FAM229B, FAM234A, FAM234B, FAM241A, FAM241B, FAM24B, FAM24B-CUZD1, FAM27C, FAM32A, FAM3A, FAM3C, FAM43A, FAM43B, FAM47E, FAM50A, FAM50B, FAM53A, FAM53B, FAM53C,
FAM66B, FAM66C, FAM76A, FAM76B, FAM78A, FAM78B, FAM81A, FAM86B1, FAM86C1P, FAM86C2P, FAM86DP, FAM86EP, FAM86FP, FAM86HP, FAM89A, FAM89B, FAM8A1, FAM90A1, FAM91A1, FAN1, FANCA, FANCB, FANCC, FANCD2, FANCE,
FANCF, FANCG, FANCI, FANCL, FANCM, FANK1, FAR1, FARP1, FARP2, FARS2, FARSA, FARSB, FAS, FAS-AS1, FASN, FASTK, FASTKD1, FASTKD2, FASTKD3, FASTKD5, FAT1, FAU, FBF1, FBH1, FBL,
FBLN1, FBLN7, FBN1, FBP1, FBRSL1, FBXL12, FBXL13, FBXL14, FBXL15, FBXL16, FBXL17, FBXL18, FBXL19, FBXL19-AS1, FBXL20, FBXL21P, FBXL3, FBXL4, FBXL5, FBXL6, FBXL7, FBXL8, FBXL9P, FBXO10, FBXO11,
FBXO15, FBXO16, FBXO17, FBXO2, FBXO21, FBXO22, FBXO24, FBXO25, FBXO27, FBXO28, FBXO3, FBXO30, FBXO31, FBXO32, FBXO33, FBXO34, FBXO36, FBXO38, FBXO39, FBXO4, FBXO41, FBXO42, FBXO43, FBXO44, FBXO45,
FBXO46, FBXO47, FBXO48, FBXO5, FBXO6, FBXO7, FBXO8, FBXO9, FBXW11, FBXW2, FBXW4, FBXW4P1, FBXW5, FBXW7, FBXW8, FBXW9, FCER2, FCF1, FCGBP, FCGR2A, FCGRT, FCHO1, FCHO2, FCHSD1, FCHSD2,
FCMR, FCN3, FCRLA, FCRLB, FCSK, FDFT1, FDPS, FDX1, FDX2, FDXACB1, FDXR, FECH, FEM1A, FEM1B, FEM1C, FEN1, FER, FER1L4, FER1L5, FERMT1, FERMT2, FERMT3, FERRY3, FES, FEV,
FEZ2, FFAR1, FFAR2, FFAR4, FGA, FGD2, FGD6, FGF11, FGF14-IT1, FGF18, FGF19, FGF2, FGF21, FGF22, FGF5, FGF7, FGF8, FGF9, FGFBP3, FGFR1, FGFR1OP2, FGFR2, FGFR3, FGFR4, FGFRL1,
FGGY, FGL1, FGR, FH, FHIP1A, FHIP1B, FHIP2A, FHIP2B, FHIT, FHL1, FHL3, FHOD1, FHOD3, FIBCD1, FIBP, FICD, FIG4, FIGNL1, FIMP1, FIP1L1, FIRRM, FIS1, FITM1, FITM2, FIZ1,
FJX1, FKBP10, FKBP11, FKBP14, FKBP15, FKBP1A, FKBP1A-SDCBP2, FKBP1B, FKBP2, FKBP3, FKBP4, FKBP5, FKBP7, FKBP8, FKBP9, FKBPL, FKRP, FKTN, FLAD1, FLCN, FLI1, FLII, FLJ13224, FLJ21408, FLJ22184,
FLJ30679, FLJ33534, FLJ36000, FLJ36777, FLJ37035, FLJ42351, FLJ44511, FLJ45079, FLJ45513, FLNA, FLNB, FLNC, FLOT2, FLT3, FLT3LG, FLT4, FLVCR1, FLVCR1-DT, FLVCR2, FLYWCH1, FLYWCH2, FMC1, FMN1, FMNL1, FMNL2,
FMNL3, FMO4, FMO5, FMO9P, FMR1, FMR1NB, FN1, FN3K, FN3KRP, FNBP1, FNBP1L, FNBP4, FNDC11, FNDC3A, FNDC3B, FNDC4, FNDC5, FNDC8, FNIP1, FNIP2, FNTA, FNTB, FOS, FOSB, FOSL1,
FOSL2, FOXA1, FOXA2, FOXA3, FOXC1, FOXD1, FOXD2, FOXD3, FOXF1, FOXG1, FOXH1, FOXJ1, FOXJ2, FOXJ3, FOXK1, FOXK2, FOXL2, FOXL2NB, FOXM1, FOXN2, FOXN3, FOXO1, FOXO3, FOXO4, FOXP1,
FOXP4, FOXQ1, FOXRED1, FOXRED2, FPGS, FPGT, FPGT-TNNI3K, FPR3, FRA10AC1, FRAS1, FRAT1, FRAT2, FREY1, FRG1, FRG1BP, FRK, FRMD4B, FRMD6-AS1, FRMD8, FRRS1, FRS2, FRS3, FRY, FRYL, FSAF1,
FSCN1, FSCN2, FSD1, FSD1L, FSD2, FSIP1, FSTL3, FTCD, FTCDNL1, FTH1, FTL, FTO, FTSJ1, FTSJ3, FTX, FUBP1, FUBP3, FUCA1, FUCA2, FUNDC1, FUNDC2, FUNDC2P2, FUOM, FURIN, FUS,
FUT1, FUT2BP, FUT4, FUT5, FUT6, FUT7, FUT8, FUZ, FXN, FXR1, FXR2, FXYD2, FXYD3, FXYD5, FXYD7, FYCO1, FYN, FYTTD1, FZD1, FZD2, FZD3, FZD4, FZD5, FZD6, FZD7,
FZD8, FZD9, FZR1, G0S2, G2E3, G3BP1, G3BP2, G6PC3, G6PD, GAA, GAB1, GAB2, GAB3, GAB4, GABARAP, GABARAPL1, GABARAPL2, GABBR2, GABPA, GABPB1, GABPB1-IT1, GABPB2, GABRA5, GABRD, GABRE,
GABRQ, GAD1, GAD2, GADD45A, GADD45B, GADD45G, GADD45GIP1, GAK, GAL, GAL3ST4, GALC, GALE, GALK1, GALK2, GALM, GALNS, GALNT10, GALNT11, GALNT12, GALNT16, GALNT18, GALNT2, GALNT3, GALNT4, GALNT5,
GALNT6, GALNT7, GALR3, GALT, GAMT, GAN, GANAB, GANC, GAPDH, GAPDHS, GAPVD1, GAR1, GAREM1, GAREM2, GARIN5A, GARIN5B, GARRE1, GARS1, GART, GAS1, GAS2, GAS2L1, GAS2L3, GAS5, GATA2,
GATA3, GATA4, GATA6, GATAD1, GATAD2A, GATAD2B, GATB, GATC, GATD1, GATD3, GATM, GBA1, GBA1LP, GBA2, GBE1, GBF1, GBGT1, GBX1, GBX2, GCA, GCAT, GCC1, GCC2, GCDH, GCFC2,
GCH1, GCHFR, GCK, GCKR, GCLC, GCLM, GCN1, GCNT3, GCSAM, GCSH, GDAP1, GDAP1L1, GDAP2, GDE1, GDF1, GDF11, GDF15, GDF3, GDF7, GDF9, GDI1, GDI2, GDPD1, GDPD3, GDPD5,
GDPGP1, GEM, GEMIN2, GEMIN4, GEMIN5, GEMIN6, GEMIN7, GEMIN8, GEMIN8P4, GEN1, GET3, GET4, GFAP, GFER, GFI1, GFM1, GFM2, GFOD1, GFOD2, GFPT1, GFPT2, GFRA2, GFRA3, GGA1, GGA2,
GGA3, GGACT, GGCT, GGCX, GGH, GGN, GGNBP1, GGNBP2, GGPS1, GGT7, GGTA1P, GHDC, GHITM, GHR, GHRH, GHRL, GID4, GID8, GIGYF2, GIMAP1, GIMAP1-GIMAP5, GIMAP2, GIMAP5, GIMAP6, GIMAP8,
GIN1, GINM1, GINS1, GINS2, GINS3, GINS4, GIPC1, GIPC2, GIPC3, GIPR, GIT1, GIT2, GJA3, GJB2, GJB3, GJC1, GJC2, GJC3, GJD2, GJD3, GK, GK5, GKAP1, GLA, GLB1,
GLB1L, GLB1L2, GLB1L3, GLCCI1, GLCE, GLDC, GLE1, GLG1, GLI1, GLI3, GLI4, GLIPR1L1, GLIPR1L2, GLIPR2, GLIS2, GLIS3, GLMN, GLMP, GLO1, GLOD4, GLOD5, GLRA3, GLRX, GLRX2, GLRX3,
GLRX5, GLS, GLS2, GLT8D1, GLTP, GLTPD2, GLUD1, GLUD2, GLUL, GLYCTK, GLYR1, GM2A, GMCL1, GMDS, GMEB1, GMEB2, GMFB, GMFG, GMIP, GMNN, GMPPA, GMPPB, GMPR, GMPR2, GMPS,
GNA11, GNA12, GNA13, GNA14, GNA15, GNAI2, GNAI3, GNAL, GNAO1-AS1, GNAQ, GNAS-AS1, GNAZ, GNB1, GNB1L, GNB2, GNB4, GNG10, GNG11, GNG12, GNG13, GNG2, GNG3, GNG4, GNG5, GNG7,
GNG8, GNGT2, GNL2, GNL3, GNL3L, GNLY, GNMT, GNPAT, GNPDA1, GNPDA2, GNPNAT1, GNPTAB, GNPTG, GNRHR2, GNS, GOLGA1, GOLGA2, GOLGA3, GOLGA4, GOLGA5, GOLGA7, GOLGA7B, GOLGA8A, GOLGA8B, GOLGB1,
GOLIM4, GOLM1, GOLM2, GOLPH3, GOLPH3L, GOLT1A, GOLT1B, GON4L, GON7, GOPC, GORAB, GORASP1, GORASP2, GOSR1, GOSR2, GOT1, GOT2, GP1BA, GP1BB, GP5, GP6, GPAA1, GPALPP1, GPAM, GPAT3,
GPAT4, GPATCH1, GPATCH11, GPATCH2, GPATCH2L, GPATCH3, GPATCH4, GPATCH8, GPBP1, GPBP1L1, GPC1, GPC2, GPC5, GPCPD1, GPD1L, GPD2, GPER1, GPHN, GPHRA, GPHRB, GPI, GPKOW, GPN1, GPN2, GPN3,
GPR107, GPR108, GPR132, GPR135, GPR137, GPR137B, GPR137C, GPR146, GPR148, GPR150, GPR153, GPR155, GPR157, GPR158, GPR15LG, GPR160, GPR161, GPR176, GPR18, GPR180, GPR183, GPR19, GPR20, GPR25, GPR3,
GPR32, GPR35, GPR37, GPR39, GPR55, GPR6, GPR61, GPR63, GPR68, GPR78, GPR85, GPR87, GPR88, GPRASP3, GPRC5A, GPRC5B, GPRC5C, GPRIN1, GPS1, GPS2, GPSM1, GPSM2, GPT, GPT2, GPX1,
GPX2, GPX4, GPX7, GPX8, GRAMD1A, GRAMD1C, GRAMD2A, GRAP2, GRB14, GRB2, GRB7, GRHL1, GRHL2, GRHPR, GRIK3, GRIK5, GRIN1, GRIN2A, GRIN2D, GRIN3B, GRINA, GRIPAP1, GRK2, GRK3, GRK4,
GRK5, GRK6, GRM1, GRM2, GRM4, GRM8, GRN, GRPEL1, GRPEL2, GRSF1, GRTP1, GRWD1, GSAP, GSC, GSDMA, GSDMB, GSDMD, GSDME, GSE1, GSK3A, GSK3B, GSN, GSPT1, GSPT2, GSR,
GSS, GSTA4, GSTCD, GSTK1, GSTM1, GSTM2, GSTM4, GSTO1, GSTO2, GSTP1, GSTT1, GSTZ1, GTF2A1, GTF2A2, GTF2B, GTF2E1, GTF2E2, GTF2F1, GTF2F2, GTF2H1, GTF2H2C, GTF2H2C_2, GTF2H3, GTF2H5, GTF2I,
GTF2IRD1, GTF2IRD2, GTF2IRD2B, GTF3A, GTF3C1, GTF3C2, GTF3C3, GTF3C4, GTF3C5, GTF3C6, GTPBP1, GTPBP10, GTPBP2, GTPBP3, GTPBP4, GTPBP8, GTSE1, GTSE1-DT, GTSF1, GUCA2B, GUCD1, GUCY1A1, GUCY1A2, GUCY1B1, GUCY2EP,
GUF1, GUK1, GULP1, GUSB, GUSBP1, GUSBP11, GUSBP2, GUSBP4, GUSBP5, GXYLT1, GXYLT2, GYG1, GYG2, GYPC, GYS1, GZMM, H1-0, H1-1, H1-10, H1-10-AS1, H1-2, H1-3, H1-4, H1-5, H19,
H2AC11, H2AC12, H2AC13, H2AC14, H2AC15, H2AC16, H2AC17, H2AC20, H2AC21, H2AC25, H2AC4, H2AC6, H2AC7, H2AC8, H2AJ, H2AX, H2AZ1, H2AZ2, H2BC10, H2BC11, H2BC12, H2BC13, H2BC14, H2BC15, H2BC17,
H2BC18, H2BC21, H2BC26, H2BC3, H2BC4, H2BC5, H2BC7, H2BC8, H2BC9, H3-3A, H3-3B, H3C1, H3C10, H3C11, H3C12, H3C13, H3C2, H3C3, H3C4, H3C6, H3C7, H3C8, H3P6, H4C1, H4C11,
H4C12, H4C13, H4C16, H4C2, H4C3, H4C4, H4C5, H4C6, H4C8, H4C9, H6PD, HAAO, HABP4, HACD1, HACD2, HACD3, HACD4, HACE1, HACL1, HACL2, HADH, HADHA, HADHB, HAGH, HAGHL,
HAL, HAMP, HAND2, HAND2-AS1, HAP1, HAPLN3, HAPLN4, HAPSTR1, HAR1A, HAR1B, HARBI1, HARS1, HARS2, HAS3, HASPIN, HAT1, HAUS1, HAUS2, HAUS3, HAUS4, HAUS5, HAUS6, HAUS7, HAUS8, HAX1,
HBBP1, HBEGF, HBP1, HBQ1, HBS1L, HBZ, HCCS, HCFC1, HCFC1R1, HCFC2, HCG11, HCG18, HCG25, HCG26, HCK, HCLS1, HCN1, HCN2, HCN3, HCRT, HCRTR1, HCST, HDAC1, HDAC10, HDAC11,
HDAC2, HDAC3, HDAC4, HDAC5, HDAC6, HDAC7, HDAC8, HDDC2, HDDC3, HDGF, HDGFL2, HDGFL3, HDHD2, HDHD3, HDHD5-AS1, HDIP1, HDLBP, HDX, HEATR1, HEATR3, HEATR5A, HEATR5B, HEATR6, HEBP2, HECA,
HECTD1, HECTD2, HECTD3, HECTD4, HECW2, HEG1, HELB, HELLS, HELQ, HELZ, HELZ2, HEMK1, HEMK2, HENMT1, HEPH, HERC1, HERC2P2, HERC3, HERC4, HERC5, HERC6, HERPUD1, HERPUD2, HES1, HES2,
HES3, HES4, HES5, HES6, HES7, HEXA, HEXA-AS1, HEXB, HEXD, HEXIM1, HEXIM2, HEY1, HEY2, HEYL, HFE, HFM1, HGD, HGFAC, HGS, HGSNAT, HHAT, HHATL, HHEX, HIBADH, HIBCH,
HIC1, HID1, HIF1A, HIF1A-AS2, HIF1AN, HIGD1A, HIGD2A, HIGD2B, HIKESHI, HILPDA, HINFP, HINT1, HINT2, HINT3, HIP1, HIP1R, HIPK1, HIPK2, HIPK3, HIRA, HIRIP3, HIVEP1, HIVEP2, HIVEP3, HJURP,
HK2, HKDC1, HLA-DQA1, HLA-DRB5, HLA-E, HLA-H, HLA-L, HLCS, HLF, HLTF, HLX, HM13, HMBOX1, HMBS, HMCES, HMG20A, HMG20B, HMGA1, HMGA2, HMGB1, HMGB2, HMGCL, HMGCR, HMGCS1, HMGN1,
HMGN2, HMGN3, HMGN4, HMGN5, HMGXB3, HMGXB4, HMHB1, HMMR, HMOX1, HMOX2, HMSD, HMX2, HMX3, HNF1A, HNF1B, HNF4A, HNMT, HNRNPA0, HNRNPA1, HNRNPA1L2, HNRNPA1P10, HNRNPA2B1, HNRNPA3, HNRNPAB, HNRNPC,
HNRNPD, HNRNPDL, HNRNPF, HNRNPH1, HNRNPH2, HNRNPH3, HNRNPK, HNRNPL, HNRNPLL, HNRNPM, HNRNPR, HNRNPU, HNRNPUL1, HNRNPUL2, HNRNPUL2-BSCL2, HOGA1, HOMER1, HOMER3, HOMEZ, HOOK2, HOOK3, HORMAD2, HOTAIRM1, HOXA1, HOXA11,
HOXA11-AS, HOXA2, HOXA4, HOXA5, HOXA7, HOXB2, HOXB4, HOXB5, HOXB6, HOXB7, HOXB8, HOXB9, HOXC10, HOXC11, HOXC13, HOXC4, HOXC5, HOXC6, HOXC9, HOXD10, HOXD3, HOXD8, HP, HP1BP3, HPCA,
HPCAL1, HPCAL4, HPD, HPDL, HPF1, HPGD, HPN, HPRT1, HPS1, HPS3, HPS4, HPS5, HPS6, HPSE, HPSE2, HPX, HRAS, HRC, HRH1, HRH2, HRH3, HRK, HROB, HS1BP3, HS2ST1,
HS3ST1, HS3ST3A1, HS3ST3B1, HS6ST1, HS6ST2, HS6ST3, HSBP1, HSBP1L1, HSCB, HSD11B1L, HSD11B2, HSD17B1, HSD17B10, HSD17B11, HSD17B12, HSD17B14, HSD17B2, HSD17B4, HSD17B7, HSD17B7P2, HSD3B7, HSD52, HSDL1, HSDL2, HSF1,
HSF2, HSF2BP, HSF4, HSF5, HSP90AA1, HSP90AB1, HSP90B1, HSPA13, HSPA14, HSPA1L, HSPA2, HSPA4, HSPA4L, HSPA5, HSPA6, HSPA8, HSPA9, HSPB1, HSPB2, HSPB2-C11orf52, HSPB6, HSPB7, HSPB9, HSPBAP1, HSPBP1,
HSPD1, HSPE1, HSPE1-MOB4, HSPG2, HSPH1, HTATIP2, HTATSF1, HTR3A, HTR5A, HTR6, HTR7, HTRA2, HTT, HTT-AS, HUNK, HUS1, HUWE1, HVCN1, HYAL2, HYAL3, HYCC1, HYCC2, HYI, HYKK, HYMAI,
HYOU1, HYPK, IAH1, IARS1, IARS2, IBA57, IBTK, ICA1, ICA1L, ICAM1, ICAM2, ICAM3, ICAM4, ICAM5, ICE1, ICE2, ICMT, ICOSLG, ID1, ID2, ID3, IDE, IDH1, IDH2, IDH3A,
IDH3B, IDH3G, IDI1, IDNK, IDS, IDUA, IER2, IER3, IER3IP1, IER5, IER5L, IFFO1, IFFO2, IFI27L1, IFI27L2, IFI30, IFI35, IFIH1, IFIT1, IFIT3, IFIT5, IFITM1, IFITM10, IFITM2, IFITM5,
IFNAR1, IFNAR2, IFNB1, IFNGR1, IFNGR2, IFNLR1, IFRD1, IFRD2, IFT122, IFT140, IFT172, IFT20, IFT22, IFT25, IFT27, IFT38, IFT43, IFT46, IFT52, IFT57, IFT74, IFT80, IFT81, IFT88, IFTAP,
IGBP1, IGDCC3, IGDCC4, IGF1, IGF1R, IGF2BP1, IGF2BP2, IGF2BP3, IGF2R, IGFBP3, IGFBP4, IGFBP6, IGFLR1, IGHMBP2, IGSF3, IGSF8, IGSF9, IGSF9B, IK, IKBIP, IKBKB, IKBKE, IKBKG, IKZF1, IKZF2,
IKZF3, IKZF4, IKZF5, IL10, IL10RA, IL10RB, IL11, IL11RA, IL12A, IL12B, IL12RB1, IL13, IL13RA1, IL15, IL15RA, IL17D, IL17RA, IL17RB, IL17RC, IL17RD, IL17RE, IL17REL, IL18, IL18BP, IL1RAP,
IL1RN, IL21R, IL22RA1, IL23A, IL24, IL27, IL27RA, IL2RA, IL2RB, IL2RG, IL32, IL36B, IL40, IL4I1, IL4R, IL6, IL6R, IL6ST, IL7, IL9R, ILDR1, ILDR2, ILF2, ILF3, ILK,
ILKAP, ILRUN, IMMP1L, IMMP2L, IMMT, IMP3, IMP4, IMPA1, IMPA2, IMPACT, IMPDH1, IMPDH2, INAFM1, INAVA, INCA1, INCENP, INF2, ING1, ING2, ING3, ING4, ING5, INHA, INHBC, INHBE,
INIP, INKA1, INKA2, INO80, INO80B, INO80B-WBP1, INO80C, INO80D, INO80E, INPP1, INPP4A, INPP4B, INPP5A, INPP5B, INPP5D, INPP5E, INPP5F, INPP5K, INPPL1, INSIG1, INSIG2, INSM1, INSM2, INSR, INTS1,
INTS10, INTS11, INTS12, INTS13, INTS15, INTS2, INTS3, INTS4, INTS5, INTS6, INTS6L, INTS7, INTS8, INTS9, INVS, IP6K1, IP6K2, IPCEF1, IPMK, IPO11, IPO13, IPO4, IPO7, IPO8, IPO9,
IPPK, IQCB1, IQCC, IQCE, IQCH, IQCK, IQCN, IQGAP1, IQGAP2, IQGAP3, IQSEC1, IQUB, IRAG1-AS1, IRAG2, IRAK1, IRAK1BP1, IRAK2, IRAK3, IRAK4, IREB2, IRF1, IRF2, IRF2BP1, IRF2BP2, IRF2BPL,
IRF3, IRF4, IRF5, IRF6, IRF7, IRF8, IRF9, IRGQ, IRS1, IRS2, IRX2, IRX2-DT, IRX3, IRX4, IRX5, ISCA1, ISCA2, ISCU, ISG15, ISG20, ISG20L2, ISL2, ISLR2, ISM1, ISM2,
ISOC1, ISOC2, IST1, ISY1, ISY1-RAB43, ISYNA1, ITCH, ITFG1, ITFG2, ITGA1, ITGA2B, ITGA3, ITGA4, ITGA5, ITGA6, ITGA9, ITGAD, ITGAE, ITGAL, ITGAM, ITGAV, ITGAX, ITGB1, ITGB1BP1, ITGB2,
ITGB3, ITGB3BP, ITGB4, ITGB5, ITGB6, ITGB7, ITGB8, ITIH3, ITIH4, ITLN1, ITLN2, ITM2A, ITM2B, ITM2C, ITPA, ITPK1, ITPK1-AS1, ITPKA, ITPKB, ITPKC, ITPR1, ITPR2, ITPR3, ITPRIP, ITPRIPL1,
ITPRIPL2, ITSN1, ITSN2, IVD, IVNS1ABP, IWS1, IYD, IZUMO1, IZUMO4, JADE1, JADE2, JADE3, JAG1, JAG2, JAGN1, JAK1, JAK2, JAK3, JAKMIP1, JAKMIP2, JAM2, JAM3, JARID2, JAZF1, JAZF1-AS1,
JDP2, JHY, JKAMP, JMJD1C, JMJD4, JMJD6, JMJD7, JMJD7-PLA2G4B, JMJD8, JMY, JOSD1, JOSD2, JPH4, JPT1, JPT2, JPX, JRK, JRKL, JTB, JUN, JUNB, JUND, JUP, KAAG1, KANK2,
KANK3, KANSL1L, KANSL2, KANSL3, KARS1, KASH5, KAT2A, KAT2B, KAT5, KAT6A, KAT6B, KAT7, KAT8, KATNA1, KATNAL1, KATNB1, KATNBL1, KATNIP, KAZALD1, KAZN, KBTBD2, KBTBD3, KBTBD4, KBTBD6, KBTBD7,
KBTBD8, KCMF1, KCNA2, KCNA3, KCNA6, KCNA7, KCNAB2, KCNB1, KCNC3, KCNC4, KCND1, KCND2, KCNE1, KCNE3, KCNG1, KCNG3, KCNH1, KCNH2, KCNH3, KCNH4, KCNH6, KCNH8, KCNIP2, KCNJ10, KCNJ11
